Organism: Homo sapiens
Source: Harmonizome dataset GeneSigDB Published Gene Signatures (part 2 of 2)
Set type: PubMedID
Association: gene-PubMedID associations by PubMedID of publication reporting gene signature
Measurement: association by data aggregation

Genes, continued:
S1PR3, PTK2, IL33, IGKV1D-27, NKTR, HLA-DMA, AOC3, BDKRB2, IGHD1-7, IGLV5-45, CTLA4, PTPRE, IFNA22P, KCNIP3, BNIP1, ASGR2, ECM2, TFRC, CLPTM1, EXOC3L1, IGKV1D-32, CCL2, C1QB, TRAV11, BABAM2,
AGER, B3GALNT1, ELMOD1, ADAMDEC1, FCGR3A, SMAD3, NOTCH2, EIF2AK3, ICAM5, EBF4, FRAT1, CDH13, DLC1, SERPIND1, PPP2CA, TLR6, EXOC1, CXCL10, NFKBIA, IL34, CSRNP3, IGHVIII-5-2, LILRA1, CASP6, XCR1,
HLA-L, SLC9A3, MPP1, SPP1, MICC, NUPR1, DGCR2, EPCAM, YWHAZ, IGHJ1P, ITPR3, CIB4, GTPBP4, FMOD, DEFB109D, HHEX, ADAM15, IL22, CES1, RAET1E, PPARA, HTATIP2, FCGBP, CBL, TMEM8B,
SPN, TNFRSF11B, TNFSF18, ALOX15B, CSE1L, AZU1, RAB3C, IGKV2D-19, TAX1BP3, ADAT2, TRBV7-3, FLT3LG, CASP10, SIGLEC7, CXCR2, S100A13, XKRYP5, PRKAG2, FEZF2, IGBP1, DEFB136, IFNA13, CRADD, FKBP1A, SERPINA3,
HAPLN2, IGLVIV-66-1, DCBLD2, ENTPD1, IGHV3-76, SOCS2, EXOC6B, IGLV7-35, CD53, VHL, VAMP7, KLF1, SYTL2, IGFBP7, CHST11, PVR, KIFC3, NFKBIE, CCN5, BCL9L, IGLVI-70, INSR, WRN, BDNF, CD69,
DEFA9P, IGHD6-25, CERCAM, IGSF3, CLN3, PPP2CB, RSPH1, TTC8, IL5, BCAM, AP2A2, XPA, PACS2, KLF2, SPON2, WWOX, PLAU, PPBPP2, CDH12, NUP85, PTPRN, PPIL6, ROCK2, IFIT2, IL9RP3,
SOX8, CD4, CAMK1D, IGKV2-36, PRDX1, ITGB1BP1, FOXD4L5, FAT1, IL18R1, SRPK2, DEFA7P, PRDX5, THAP3, TRBJ2-6, AFAP1L2, NCK2, ARHGEF2, AP1S3, NRCAM, GDF15, LEAP2, LIMS1, CYTH3, HMOX1, IGHVII-43-1,
IGKV1-6, KRT20, PLP1, ITGAV, KIR2DS4, FKBP4, IGHVII-51-2, CASP8, VLDLR, DST, ARHGEF4, SIGLEC12, IL13, COPS9, ADARB2, ZBP1, SBDS, CLTA, TNF, KIR2DL4, PRSS16, CAV1, SH3GLB1, IGHV3-75, PROC,
IGLV11-55, TNFSF10, IGHV1-67, PSMB3P2, ACSF2, TRGVA, PRKAR2A, POMP, ARL4A, HLA-N, SSTR3, COL4A1, BANK1, AVPR1A, FLRT2, VCL, TNFAIP1, ADAT1, MAST1, RAB3D, HCG15, NOXA1, CYSLTR1, IRAK1BP1, CCL8,
ADAMTS5, MAPDA, DRAM1, TRGV8, FZD4, TNFRSF12A, EPO, CFHR3, IGKV2D-18, SYCN, TRBV12-1, THRA, BNIP3L, TNFSF8, ASTN1, PBX4, POSTN, AP2S1, PIKFYVE, VEGFC, ANXA1, IL16, AQP3, IGHV3-15, ABCC5,
IGHV3OR16-8, XRCC2, IRF2, ADRA1B, BNIP2, MAP4K2, DLG1, CPXM1, BCL11B, IL15, IGHV3-62, NID1, NLRP3, MYADML, ERO1A, CHRM1, IKBKG, IGHD3-22, TOLLIP, EPHA7, CCL4L2, LAMP2, OPRM1, EDNRA, XKR4,
IGHJ6, IGLV3-7, CCL5, UNC5C, C5AR1, HCG4P8, USP17L5, PCDHGA2, ALOX12, TNFRSF18, IGHV1-3, NRP2, EGFR, LYVE1, FANCL, NCF1B, ICAM2, LIMS2, IGHV1-2, EDN3, IGHV3-79, ATP2C1, PKN3, IFIT1B, ACKR2,
PLA2G5, P2RY12, CHD8, APOA1, MST1R, HIP1R, RAB8A, IGKV1-5, RETN, SKAP1, CDH26, PDCD2L, HLA-DRB6, PCDHGB7, NLGN1, TIPE1, LSAMP, PCDHGA7, P2RY2, LILRB5, HCG4P11, IGHJ5, HOXA3, GLO1, CFI,
GDF2, ATP2A2, APOC3, XRCC6, SOCS2P1, SNX3, CFHR4, HM13, VEZF1, RHD, LRIG3, XCL1, PPP1R13L, IL2RB, PACSIN1, MAP4K5, EFNB1, PAX1, JMJD6, CSRNP2, SPIB, TRBV1, CLSTN2, JMY, AIMP1,
DEFB113, MAP1S, CPLX4, IGHVII-44-2, MTSS1, STAT1, AGGF1, CD47, BST2, SLTM, TMEM161A, CD164L2, ICA1L, CCDC85B, CX3CR1, IGHV1-24, CYCS, MICA, FCHSD2, GJB6, PLPP1, LEP, IGLV2-14, TRIL, DLL1,
FLRT3, EMB, FCGR2A, IGKV1D-42, FKBP9P1, ITFG1, INPP5D, NFKBIL1, ZNF738, AMIGO1, FASLG, TREML5P, PRRC2A, TRBV6-8, VPREB1, FOXA2, APOC2, ADCY10, BLCAP, LRR1, SEPTIN5, ABCD4, COL6A5, FOXC2, CDH11,
CTNNA2, CCN1, IL17F, CIB3, FZD5, IGHV1-45, IL13RA1, PSMG4, PIK3R2, RTKN, PIGT, B4GALT1, SCARA5, CCL18, ITGB3BP, ADORA2A, IGKV2-40, IGLV3-31, IL6R, LILRA6, SLC1A6, COL6A3, CNOT9, RUNX1, LRIG1,
NME5, PLA2G7, CYBB, ANGPTL3, LILRB2, CDC42, STXBP1, COL19A1, ELMO2, ANXA9, ARRB2, SEPTIN6, NOSTRIN, CMTM1, KLHL20, CLTC, CR1, SDC3, DEFA1B, NOS3, IGLV1-62, UMOD, LRFN3, IGHD5-12, NUDT7,
IGKV2D-10, IGSF5, NKX2-6, SEMA4C, JADE1, ZSWIM2, NECTIN4, ACOD1, PLCG1, CTSD, E2F2, LPL, TYRO3, HLA-P, DMP1, RASSF6, WNT1, CDK11A, LAMA5, CLDN15, HNF1B, PSTPIP1, HLA-DRB1, PLCG2, GNLY,
TP53RK, PKP2, TIPE2, PTGIR, IGHVIII-38-1, PARVB, SOD1, IL17RD, PPIG, ZIM2, SOX2, A2M, FADD, EXOC4, IGHD5-18, IGKV2-18, MSX2, IHH, PSMA1, DOCK4, RND1, THAP2, IL1R2, IGKV3-20, ERCC5,
CD79B, CLDN8, IRAG2, MED1, IGHEP1, MMP9, NLK, CD177, RTN3, NRXN3, HLA-DRB2, TRBV3-1, LAMC1, IGHJ2P, TBX1, TFPT, IFI44L, SIGIRR, CDH1, DGKB, HCK, IGHVIII-16-1, FLT3, CACNA1A, IGHV7-34-1,
TMIGD2, FANCB, PTGFR, IFI6, CCL3L1, ITGB5, DDX42, SDC4, FCRLB, NRBP2, KLRC3, FREM1, PSMD3, CEACAMP5, SERPINI2, ERCC8, RNF135, RPS27L, GCLC, PTPRC, CELSR2, KIR3DS1, IFI27L2, SIT1, XIRP1,
XK, EYA2, STAT5A, PRKD3, GLYCAM1, XKRYP4, LRP4, C2CD4B, MARCKS, EBAG9, MST1L, SIGLEC11, ARNT2, GP1BB, PREX1, PCDHB7, COL5A1, PSMA6P1, ATG3, ACER2, PLG, APOH, HSBP1L1, PHLPP1, PTGER3,
FSTL3, IL36R, NOL3, HLA-DQB1, SORBS3, NFE2L3, FCGR1BP, SLIT3, NTMT1, CAMP, PBX3, RPS6KA2, SIN3A, ACTC1, IL9R, COL6A1, THAP12, CIDEC, TNFRSF11A, ERN2, IGHVII-53-1, DDIT3, DEFB127, PAWR, CXCR4,
IRF2BP1, PCDH7, IGLV1-51, AIPL1, RGS2, IL19, RABGEF1, BCL2L1, CD300LG, CD46P1, ING2, ERAP1, PTAFR, IL27, CD96, THBS2, AJAP1, IGHD6-19, MAPK8IP1, MPO, DOC2B, PCDHAC2, APOA4, PCDH18, ICAM4,
EFNB2, BLID, CHAC1, TRIB2, SH3GL2, SLC5A4, MTFP1, PTGDS, TIRAP, XKR7, ERMAP, IL27RA, MAGED1, ACKR3, HAND1, IGDCC3, ADAR, ANXA5, TNR, TAF9B, MIB1, IGHV7-27, MYH9, CCL16, SH3RF1,
TCF7L2, SHH, TIPE3, UBE3A, IFNLR1, PSMG2, XYLT1, PURB, IBSP, A1CF, IGKV1-13, CDKN2A, ACSF3, LILRP2, HLA-DPA2, ARRB1, MARCO, SYTL4, CITED2, ITCH, ADGRB1, NUDT2, BMP6, ADH5P4, TAF9,
LEFTY1, BGLAP, IGKV6-21, EXOC5, DRAM2, BAD, CD247, IGLV3-12, TRAV2, MAP3K11, CUL3, IFNW1, CD44, DDX41, IFNGR2, CYTL1, IGHJ2, IGKV1-22, POLR3B, ADAMTSL4, TLR2, MYBPC3, IRS2, WNT10A, GRK2,
NECTIN2, PSME3, BCAN, CPA3, DLEU1, MUC5AC, AP1S1, APH1B, PTPN22, METTL1, VSIG10L, FBLN5, TRBV12-2, IL1B, HDAC1, MRAP2, IFIH1, CSF3, TRBV4-2, IGHV3-30-2, NR2C2AP, AMIGO3, SMAD5, LIFR, COL28A1,
POMC, CUL4A, BIRC5, KLHL21, FGG, EOMES, MLXIPL, IGLV4-3, MKNK2, TRAV8-4, LEF1, IRF9, TRAT1, PSMC1, MAPK11, BMP2, MAMDC2, CDH6, LRP12, UBE2Z, SAA2, IGHD2-21, PSMB1, GPC3, MBD4,
IGLVVII-41-1, CCBE1, CETP, SHB, IGKV3-31, PCDHB18P, BMF, IFT172, KLHL9, SOX7, APH1A, MINK1, PTGFRN, AMELX, IGLC7, PPIL4, SLURP1, EBI3, DEFB109A, MSX1, ILDR1, SULF1, SPATA4, CD34, TSLP,
RAPGEF3, MDFI, IL7R, SOAT1, MYL1, TRAF7, IGLV2-5, UBE2D3, COTL1P2, CDKN1A, PSMD9, C2CD4D, IL11RA, ADGRE1, SEMA4D, FPR2, CASP9, IL20, MST1, SNAI1, PSMD7, STXBP3, ZAP70, CXCL6, MIA3,
PKP3, VSIG4, PCDHGA3, CBX4, ENG, RAD23B, CARD16, MDC1, PXDN, IGHV3-30, MRPL41, BIRC7, LCK, FANCD2, FAT4, CNTN4, PXN, TRGJ2, FKBP3, CTNNA3, WFIKKN1, AMBN, IL4I1, FSCN2, IGKV1D-12,
MERTK, BNIP3, SIAH2, TAP1, MOV10L1, KIR2DL1, DERL1, LTBP4, RAC2, GIMAP5, MSLN, FKBP2, TGFB1, RADIL, IL2, PRKD2, NKAP, IFNA8, ILF3, DIABLO, PTPRK, RALB, CTSC, IL17RC, JUN,
SRPX, NF1, TAFA1, LRP5, SOD2, CD248, NTMT2, RAB18, SNAP25, HSF1, CD5, IGHD4-11, C1QTNF5, NEGR1, ATP5F1B, CADPS2, FCER1A, IFNL2, EHD1, FOLR1, ADA2, IGHV3-72, C1QL3, SEMA5A, PIK3CA,
PTK2B, JCHAIN, AHSG, GADD45B, CDHR2, EZR, XKRYP2, STAB1, GRK1, TAGAP, DUSP3, IGHV4-80, CALCOCO2, COL20A1, IGHV3-43, MAP3K5, IGHV2OR16-5, HCG19P, MOG, CSF2, PTGES, CR2, PSMA4, CEACAM16, IGLV3-25,
FKBP15, IL1RAP, COPG2, ELMOD3, CDH24, TRBV21OR9-2, IGKV2D-28, IGHG4, DPP4, ASS1, LGALS1, PDE5A, NAE1, C1QTNF2, NREP, COL4A3, F8, NKX2-2, NKX2-5, PCDHGA5, CMTM5, TRBV11-2, KLLN, NOTCH1, CCR9,
IGLV2-34, LENG9, IGHVII-30-1, PSMB11, IGKV1-16, IGHEP2, ARHGDIG, COL4A6, CXCL1, FGF7, THRB, NR4A1, ANLN, IGF2, IGHVII-62-1, RAF1, TRIM16, PDCL3, IGF2R, PTGDR2, NOX1, BCL2L2, FYRD1, WFS1, C6,
KMT2E, GALNT16, ADH5P3, IFNWP19, VEGFA, LPP, DOCK2, ALB, TP73, TUBB4B, CBLB, ATP4B, GAS2, NEO1, IGKV1-9, TAFA2, CUL2, MMP12, IGHVII-67-1, STAT2, GZMH, GPR183, FGA, FNDC3A, E2F1,
MSLNL, TAC1, COTL1, BPIFB6, CCL15, LDLR, SSPN, DCHS2, IFNA4, GSK3B, ADORA2B, CCL23, TRAV3, IGKV2-19, IRGC, IGHVII-60-1, PSMC3, SMAD9, MYEOV, CACNB4, HLA-DQB3, ITGAD, PECR, CXCL11, MYADML2,
DOC2A, TGFBR1, COMP, GSS, TRBV19, CEACAM6, CD28, IGLJ6, EPN2, CEACAM21, TRGJP2, TUT4, AIF1L, CEACAMP7, AIFM2, TNN, TREML1, DAB1, MSR1, CUL5, CLDN10, PLEKHA7, ARHGEF17, CIB1, LEPR,
IGLVVI-22-1, CD80, TCF3, CNTN3, CDH5, FER, PLEK, MEF2D, ITGA2, ERCC2, IGHV3-7, FKBP10, TRBV28, COL15A1, SH3GL3, NKX3-2, FCN2, PEG10, USP4, PCDHB1, DEFA11P, THOC5, GPNMB, MYBPH, SIGLEC14,
CD2, PPP1R13B, MAL2, SLC15A2, USP17L2, DSC3, FGF10, C1QTNF1, PTPRQ, COL8A2, ITGA5, CNTNAP2, SORT1, TCL1B, IGHV3-64, IL12RB2, POU3F3, DGCR8, IGHV3-63, NME1, UBE3C, DEFB125, CTSK, CLDN11, IGHV1-17,
IGKV1D-22, CRYAA, AIFM1, AKR1C2, HMSD, WT1, NRAP, IGKV2-29, IGKV2-24, SIGLEC1, SDK2, HES1, MRM3, KCNJ8, PCGF2, MAMDC4, INHA, VSIG10, SATL1, SERPINE2, INS-IGF2, OXT, SMOC1, DEFB1, DOCK6,
PRKCD, HRG, KLRC4, YWHAE, ADK, ARHGEF7, RAMP2, NR2F2, ZBTB32, EDA2R, MBL2, RNF216, GNE, BLM, TNFRSF14, MCL1, CHRNB2, DIDO1, RNF144B, PDGFRB, CRNN, C1RL, HLA-Z, UBL7, HSPA1B,
PKD1, ELMO3, EBF3, DHCR24, RMDN3, CTSB, PF4, PCDH11Y, TRBV29-1, CASK, TCF7L1, STAB2, HOXB4, IGHVIV-44-1, HAVCR2, IGF1, UBE2N, STK3, UNC13C, CHL1, CSRNP1, MICALL2, DSCAML1, FEZ2, BMP10,
TNFAIP8, IFITM8P, XAF1, CCKBR, CCL7, ADAD2, HTR6, CREB3, GP1BA, ECPAS, TRPM4, IGLV6-57, SERPINB9, HSP90B1, NACC1, LTBP3, TPD52, PDE3A, DNAAF10, IGHV1-69, MOAP1, TNFRSF9, KNG1, RABEPK, PGAM1,
PTGER4, CLDN18, NFATC2IP, HMGB2, OPA1, GALNT2, APOA2, API5, GNL1, IGHV3-52, CCL17, CSTL1, AVEN, USP28, CCN2, IGHVIII-25-1, COMT, LLGL1, CXCL17, HTRA1, FOXD3, AKT2, PRKACA, CGREF1, CAMK1G,
RAB35, SACS, MAPK3, TNXB, ABCD2, CMKLR1, TNFRSF4, CFTR, PDZD2, CNTNAP4, IGLV3-16, IGHV3-11, ECSCR, NPPA, DAPK3, FASTKD5, PCDHGC5, BCL2, LIG4, PROKR1, LILRA4, TIE1, FAM3D, HAX1, FUT8,
IGHV3-6, LAMB4, PTGER1, FOXO1, TCL6, NOD2, BTG2, BCL7A, SRGN, HLA-DRB4, CAVIN3, GNA13, HLA-DPB2, RYBP, PLAGL2, PDCD5, RIMS2, CDC42SE2, ACE2, HSPB1, DUOX1, IGHVII-31-1, IGLV3-1, GBP1, SRPK1,
CASQ1, BPIFC, APOL2, BHLHE23, LY96, FANCF, DFFB, JAG2, F2, CD82, BTLA, ATR, ALK, IGKV2D-30, PCDH17, COL27A1, IL18, CXCL12, CORO1C, PSEN2, CASP12, MSH2, ESS2, BCL2L15, PSMD1,
RFX2, CALY, IL6STP1, RPH3AL, IFI16, OMG, PTX3, DSP, ERCC3, KIR2DL3, CITED1, IGHVIII-67-2, RIMS3, VAV1, IL10RA, CLDN16, CD74, PSMB3, CDSN, MICU1, RFFL, IL36A, COL11A1, PCDHB8, NEIL2,
CELSR1, PECAM1, XKRYP3, TRGV5, ARHGDIA, TARBP1, CAMLG, KIR3DL1, PCDHGB4, ADAM17, TNFRSF17, KDR, SEMA3A, UGT1A7, BCL3, NFATC4, IRF1, PAAF1, LAMA3, TNFAIP6, IGLV8-61, BTK, DEFA10P, DEFB123, IFNL1,
CD2AP, F3, CSTB, ADRB2, CDK5R1, DOK1, GDF9, MICE, CCL25, CFLAR, STK4, PINK1, MLLT10, CARD14, IGHV1-46, IGHV3-74, TBXAS1, HCG11, NFE2, NCSTN, SLAMF1, ANXA11, SEMA6A, TGFB3, USP14,
ADAM10, ROBO2, ZAN, AKAP13, ANXA4, TGFB2, PIN1, PIM1, BMP3, ITGA2B, IGKV1D-16, NOC3L, FCRL1, ID3, HDC, AHR, MYADM, LOXL2, GVINP1, DNAJC5, GAGE2D, TRBV10-1, IGKV1D-17, MAGI3, PMS2,
SCFD2, IGHV1OR15-9, CLNK, FCGR2C, IGLV1-44, NANS, UCHL5, IL23R, TACR1, IFNWP18, PSMA5, IGHV3-42, FNDC3B, TNFRSF10B, PHLDA2, GPI, TREML2, CCNG1, DUSP1, LIN7C, ABCC4, PAFAH1B3, SOX4, PCDHB11, ACKR1,
TRAF1, HABP2, MLLT6, UNC5D, BIRC8, IAPP, IGSF22, TAFA5, ZFP36, NFX1, PPIE, VNN1, CD200R1L, DAP, PPARGC1A, STING1, LY6G5B, DGCR6, BLNK, FTO, CRP, GPR17, GLMN, IL6, IGLV3-30,
DAPK2, CGB5, F5, SLCO2A1, IGHD6-13, HLA-DOB, NFKBID, RAET1G, TRIO, C2CD2, DDR2, FOXQ1, PSMB8, CCL13, PRKAG3, SUSD5, AP3B2, HLA-DPA3, SNX17, BECN1, AMOTL1, NAIP, IGKV3-25, GLRX3, IFT25,
WNK3, IGHV1-12, FOXL2, FOXJ1, ENPP1, YBX3, PRKAR2B, PCDHA2, TRIB1, TRPV6, LTBR, EMILIN2, CLDN1, TP53INP1, NSF, DOCK8, MYLK2, FCHO1, HLA-DMB, CASP1, AFDN, PCDHB5, S100A9, C1QL4, SH3GL1,
PEX11A, ARFGEF2, GP5, GCGR, DPF1, NGF, FANCG, SMAD2, C1QBP, ATP6V1H, IKBIP, THBS1, PICALM, CCAR2, ARHGEF3, SMO, LST1, NGEF, CLEC4F, SNCB, PIWIL3, RFX3, PDCD2, HCG18, HAS1,
HOXB7, MINDY3, IRF7, FCRL3, MICG, PEA15, ELF4, SERPINF2, IFITM2, IL1RAPL1, LIN7A, P2RX7, CCR5, SMAGP, LIMS4, DHRS2, EPN1, PCDHGA12, ART4, PSMC5, CNTN2, PROCR, C1QL2, IGHV2-26, LCP1,
CCN4, VAV3, HIPK1, CLDN23, ZMAT3, IGSF6, MNAT1, LRRN3, PLA2G2A, CD93, CD200R1, TSC22D3, TRBV21-1, FNBP1, EGR1, CREB1, NME6, POLR1G, ADA, LRRC8A, TRIM72, TRAV6, CDH19, IGKV1-32, IGHV3-33-2,
BMP8B, IGF1R, CER1, XKRYP7, VWF, CDC37, AMHR2, PKD1L1, IL20RA, ADAM22, DEFB117, C4BPB, C1QBPP1, SOX9, IGHD3-3, TSPEAR, NOX5, THBD, POLR3G, IGKV2-4, IFT27, MAP2K1, CRKL, SIRPA, TERT,
IFNGR1, CDH8, DEFB121, UCP1, ERCC4, ARVCF, ITGB1, IGHV7-40, CCR3, BCL2A1, PLK4, XKRY, LLGL2, HCG22, SRR, IGHE, ARF6, S100A8, PRNP, IGHV3-33, PRPH2, SART3, MAP2K6, ENDOG, TNFRSF6B,
PCDHGC3, TRGV5P, CDHR1, ADRA2A, TRBV20OR9-2, KLHL13, HCG9P5, THAP1, CD52, IGLV10-54, DEFB116, SEMA3E, DYNLT1, CHRNA4, FCHO2, ERBIN, IGHV4-59, NEK11, IGHV3-49, HIPK3, CKLF, C7, IGKV1D-13, GSTP1, BTNL2,
PTGER2, RUFY1, CD7, WFIKKN2, DEFB109E, PANX1, IRAK4, IL23A, CELSR3, C1QTNF3, IFNA10, DEFB132, TRADD, RAB5C, FKBP7, MTOR, STAT4, LIN7B, SBNO2, BRCA1, RIN1, PLEKHG5, VPS45, APP, IL15RA,
TRGC1, HCG27, IFNWP9, CD163L1, ADAMTS20, TOP2B, AXIN1, IGLC4, CLPTM1L, DIO2, ADAM11, LSM14A, CD3E, HPGD, ITFG2, FOXH1, HS3ST5, DFFA, DEFB115, IGHVII-28-1, JUP, TRGV6, IGKV2-28, FKBP1C, HLA-DOA,
ANGPTL4, TRBV8-1, NCAM2, RNF7, NLGN2, SYMPK, BCL11A, JAK3, SPI1, CCL1, NID2, CCR6, IGHV3-22, CFDP1, ABHD16A, UTP11, HEPACAM, COL7A1, METTL14, ARR3, CDH15, PSMB6, PIK3CB, PCDH1, IGBP1P1,
AEBP1, CISH, TRBV5-4, CADM1, PKN1, IFRD1, APC, KAT6A, ALMS1, DEFB128, SPTBN2, XKRYP1, GNAO1, IL17RE, LAMC2, TCTN3, BNIPL, FKBP1B, SYCP2, SFRP5, SMURF1, TPD52L1, GATA2, PNP, TRAV1-1,
IGHVIII-67-3, DGKG, CTSS, CLCF1, AHCTF1, JUNB, SRCIN1, FANCM, CD55, IL9RP2, IGHV4-28, KRT18, TOP2A, DNAJA3, KAT2A, IGHV3-35, DGKQ, PHB1, EDN2, SEMA3B, IGHVIII-44, RASGRP4, SPARCL1, GNG12, PROK2,
NCR1, TGFBR2, CARD8, MKI67, FSTL1, CD63, NDUFS3, FGD4, CCL24, SECTM1, CD86, C4A, IGHV3-16, SP100, ARID5B, KIR2DP1, CAMSAP3, NPC1, PRKCG, BBS2, CD164, SIGLEC5, IGKJ5, DRD2, DGKI,
SEMA4G, GRN, RAB13, PLA2G4A, IFI35, CBFA2T3, CD207, ENTPD2, FGF3, GZMB, NKX2-1, LRIT1, CD9, DDR1, CCK, PTRH2, SMOC2, FASTKD2, GZMM, DCHS1, SHISA5, ALDH2, MX1, COL16A1, HIP1,
CLSTN1, CADM3, HCRT, PTH, F2R, BCAR1, IGF2-AS, CACNB3, TRBV20-1, DSG1, STX1B, CMTM3, LAX1, IGLVI-38, IRGM, REL, XIAP, IGHVII-22-1, PTGS1, PSMD2, LEFTY2, HDAC3, LAT2, TBX3, C9,
PTGES3, CD300C, ITGA11, SMPD1, FUT1, JAKMIP2, BDKRB1, ROPN1B, TYMP, IFITM4P, STAT5B, SH3KBP1, SNAPIN, CNR1, MRC2, STAMBP, SCARF1, SRF, DAND5, MYL11, AP1B1, AP1S2, FKBP6, TREML4, DEFB108A,
TRBV22OR9-2, PRKCZ, PDCD6IP, CARD9, C1QTNF9, TNFSF11, MAPK13, NCAM1, CCNB2, RPS3A, DNM2, GNA12, IGHGP, MICD, POLR1HASP, IGHV1-14, MARK2, PTPN6, MUC5B, C3, BCAP31, EDA, MAL, ICOSLG, HLA-B,
HCG4, ATM, LDLRAP1, TRBV4-1, BRAF, RAG2, IFNE, IGHVIII-26-1, GRIN2B, ATP5F1A, PAFAH1B1, IGLV3-29, IL22RA1, PGAP2, TM2D1, MAP4K1, PGGHG, NPTN, CEBPG, ISG20L2, NCR3, ARFGEF1, GSDMA, ADIPOQ, IGF2BP2,
PSMC4, PPIF, ICAM1, MRC1, ASGR1, PRRC2C, MEF2A, PDPN, TINAG, MAGEH1, CEACAMP9, HINT1, CFHR2, CASP14, CFD, SYTL1, CRIP3, IGHVIII-47-1, EPS15L1, PRKACG, EIF2AK2, IGHVIII-22-2, TGFB1I1, CCNE1, PCDHGA11,
HPS1, GDF1, PSMD5, SHF, SVEP1, IL6ST, APOA5, CX3CL1, IL1A, CD70, RSPH9, ADAMTS8, IGHV4-31, ADGRE5, IGHVII-33-1, PGAP6, AGTR2, PCDHA13, MASP2, COL9A1, TRBJ2-2P, FYN, LY6G6D, ULBP2, ONECUT1,
IGKJ2, MPEG1, ESR2, ADRB1, CPXM2, BIRC6, PDGFRL, ZYX, PPARG, CD160, PLCE1, PARVA, G2E3, KRAS, HLA-S, HLA-DRB5, LPCAT2, ELMOD2, PPID, VCAN, CDH2, CD1B, FKBP1AP3, TIA1, DNM3,
CEACAMP1, ITGB6, TBX5, TRGV7, COL6A2, TRAF5, PPP1R15A, CLTCL1, SIRT1, IGLV1-36, PRDX2, ARHGEF18, NUP62, PLPP3, IFT57, ANK1, NFATC3, LENG8, BCL2L10, NET1, CUBN, PIK3CG, PML, HCG4P5, SPHK2,
BRCA2, GZMA, BUB1B, CHIA, MAP3K10, CTSW, LY6G6C, ITGB7, BMPR1A, CD320, RALA, IRS1, HLA-F, PICK1, HTATSF1, IFI44, PKNOX1, POC5, HPGDS, HCG25, C1QTNF9B, DEFA4, CEACAM3, XKRYP6, TRGV9,
FRAT2, CADPS, MAEL, RRAGA, TRBJ2-5, CENPS, DLEU7, USP17L1, HDAC6, HSPE1, RAD21, POC1A, CLDN2, ITGAL, TRBV5-1, IGKV2D-23, NHEJ1, LRG1, IGHV4-55, CCRL2, TNFSF12, IGKV3D-20, SAA4, STK17A, DCLRE1C,
NECTIN1, TRBV11-1, NTRK1, PHLDA1, PRKCA, ACOX1, MRAP, CNTNAP1, FAT2, IGHV7-56, TRBV5-6, CD300LB, TIAM1, GPANK1, HTRA2, NFKBIB, PCDHA1, SPIN2B, TRGVB, IFITM3, IBTK, SRC, IGLVI-56, RAB5A, POU4F1,
SART1, DYRK2, IFNWP5, IL5RA, GLRX2, B2M, SFN, SRFBP1, APOE, IMPDH2, B3GNT5, CMA1, SLC4A1, IFNNP, SPAM1, MALL, IL20RB, ACHE, TMIGD1, LMLN, MEF2C, BEX2, CLEC7A, FOXD4L3, IL17RA,
WNT11, IGKV6D-21, GCM2, VSIG8, MAST2, SDF4, SMURF2, COL3A1, DEFT1P, RAB22A, IGSF11, CDH22, PCDHB4, IGKV2-14, IGHV3-48, PTPRF, CCL27, DRD4, VAMP3, KITLG, WWTR1, LTB4R2, SLC11A2, TRAV13-2, CMTM6,
PCDHB16, CASP5, MIF, IFRD2, IGHV3-13, LEMD3, CDK5, RBPJL, IGKJ3, IGKV2D-36, LSP1, HIVEP2, TRGV10, KLF10, MAP3K7, PPIH, TNFSF13, PDCD11, CTF1, PCDHB3, SLC10A2, IFNA14, CLDN19, HIVEP3, CSKMT,
WNK4, PRKAB2, PITX1, PRKAG1, SFRP1, KLRK1, ARHGAP27, IL2RG, VPREB3, FCRL5, PSMB9, PLA2R1, IGHV4-34, LARGE2, SGPL1, YARS1, MYC, IGKV1-35, WNT10B, CEACAMP8, IGHV4OR15-8, BIN3, PRDM16, SORL1, KIR3DP1,
CD300LF, TOP1, NUDCD2, DUOX2, MPZL3, NLGN3, NCF1, FOXD1, OSMR, FOS, USP9Y, AQP4, SEPTIN3, BTG1, ILK, IGLVI-20, MLF1, EXOC8, SOCS5, SAAL1, MYO18A, SRA1, C1QTNF7, SP3, MAGI1,
TYK2, TNIP3, IGKV1-17, CASP2, PLP2, NELL1, ULBP1, CDH16, KMT2C, PRKRA, CEACAMP10, AIF1, IFI27, HCG23, CDH3, L3MBTL1, IGHV1-68, RBCK1, EXOC2, HIVEP1, CCND3, RARG, TRBV5-7, MARK3, CDH9,
IL24, HOTAIRM1, SFRP4, RNF34, PSMB10, ACIN1, DRD3, MGST1, DRD5, OXTR, FAF2, FCAMR, PRDX3, PUF60, PPT1, MYBPC1, CIITA, THBS4, HCG17, EXOC3, TLR4, DEFB110, BID, BMP7, PTGR1,
KIF1B, ADAM9, NCR2, ADAM12, ABR, BMPR2, JAG1, MEGF10, CEACAM19, SEMA4A, BCL2L14, AP2A1, COPG1, CDH18, NLRP12, NDRG1, GYPA, EBF1, IGKV3-11, LPXN

Gene set: 20460173-ImmPortComprehensiveListofImmune-RelatedGenes
Study: PMID:20460173
Link: http://genesigdb.org/genesigdb/signaturedetail.jsp?signatureId=20460173-ImmPortComprehensiveListofImmune-RelatedGenes
